# NR2C2AP

Organism: Homo sapiens
Source: miEAA, NPInter mature

microRNAs (37):
- hsa-miR-1224-3p
- hsa-miR-1236-3p
- hsa-miR-125a-3p
- hsa-miR-125b-1-3p
- hsa-miR-1264
- hsa-miR-130a-3p
- hsa-miR-130b-3p
- hsa-miR-138-2-3p
- hsa-miR-148a-3p
- hsa-miR-148b-3p
- hsa-miR-152-3p
- hsa-miR-15b-5p
- hsa-miR-16-1-3p
- hsa-miR-18a-3p
- hsa-miR-1913
- hsa-miR-1914-3p
- hsa-miR-195-3p
- hsa-miR-301a-3p
- hsa-miR-301b-3p
- hsa-miR-3180-3p
- hsa-miR-324-3p
- hsa-miR-3666
- hsa-miR-371a-3p
- hsa-miR-424-5p
- hsa-miR-4295
- hsa-miR-4319
- hsa-miR-454-3p
- hsa-miR-490-3p
- hsa-miR-497-3p
- hsa-miR-503-3p
- hsa-miR-504-5p
- hsa-miR-520a-3p
- hsa-miR-525-3p
- hsa-miR-548q
- hsa-miR-552-3p
- hsa-miR-589-3p
- hsa-miR-670-5p
